# DLGAP4

Organism: Homo sapiens
Source: Harmonizome dataset Pathway Commons Protein-Protein Interactions
Set type: interacting protein
Association: protein-protein associations from low-throughput or high-throughput protein-protein interaction data
Measurement: association by data aggregation

discs, large (Drosophila) homolog-associated protein 4. The product of this gene is a membrane-associated guanylate kinase found at the postsynaptic density in neuronal cells. It is a signaling molecule that can interact with potassium channels and receptors, as well as other signaling molecules. The protein encoded by this gene can interact with PSD-95 through its guanylate kinase domain and may be involved in clustering PSD-95 in the postsynaptic density region. The encoded protein is one of at least four similar proteins that have been found. Alternatively spliced transcript variants encoding different isoforms have been found for this gene. [provided by RefSeq, Jul 2008] (NCBI Entrez Gene Database, 22839)

Genes (225):
ABL1, ACAD11, ACTB, ACTN1, ACTN3, ACTR3, AKAP9, ANAPC5, ANKFY1, AP2A1, ARPC2, ASB2, ATG2A, BICD1, BIN1, BRD8, CAMK2A, CCAR1, CCDC106, CDC16, CDC5L, CGN, CHM, CLASP2, CLCF1,
CNN1, COPB2, COPG2, CPSF6, CPT1A, CRK, CTNNB1, CTTN, CWC15, CWC27, DDX39A, DDX3X, DDX41, DDX50, DLG1, DLG3, DLG4, DNTTIP1, EDC4, EEF1A2, EPB41L5, ESR1, ESR2, EXOC4, FAM120A,
FIP1L1, FLG, FLNB, FLNC, FMR1, FTSJ3, FYN, GFAP, GIGYF1, GNB3, GNL2, GNL3, GOLGA3, GOLGA4, GRB2, GRIN1, GRIN2D, GSN, GSPT1, GTF3C1, GTF3C4, GTF3C5, GTPBP4, H1-2, HCFC1,
HCFC2, HEATR4, HP1BP3, HR, HSPA6, HSPA8, HTATSF1, KATNAL2, KHDRBS1, KRI1, LAD1, LARP1, LAS1L, LONP1, LRRC1, LRRC59, LYAR, MED1, MED12, MED13, MED14, MED16, MED17, MED23, MED24,
MED27, MED4, MIDEAS, MRPL44, MRPL45, MRPS15, MRPS2, MRPS21, MRPS22, MRPS27, MRPS31, MRPS5, MRPS9, MTA2, MYBBP1A, MYL6, MYLK2, MYO1C, MYO3B, NAT10, NBPF8, NCBP1, NCK1, NCOA3, NOP56,
NRF1, NRIP1, NUP205, PABPC1L, PABPC3, PABPC5, PBRM1, PELP1, PES1, PIK3R1, PIK3R4, PKP3, PLK2, PLP2, PPP1R1B, PRDX3, PRDX4, PREPL, PRKDC, PRKRA, PROSER2, PRPF31, PRPH, PRRC2C, PSMD1,
PTCD3, RACK1, RALY, RBM10, RBM14, RBM25, RBM43, RBM47, RBMXL2, RMDN3, RPF2, RPL13AP3, RPL17, RPL18A, RPL23, RPL23A, RPL29, RPL32, RPL36, RPL36AL, RPL3L, RPL7, RPL7A, RPLP0, RPS11,
RPS13, RPS16, RPS18, RPS24, RPS25, RPS26, RPS27L, RPS3, RPS4X, RPS4Y1, RPS6, RPS7, RPS9, RRBP1, RRP12, RTCB, SCN1A, SERBP1, SF3A1, SF3B3, SH3GL2, SHANK2, SHANK3, SIN3A, SIPA1L2,
SLC7A6, SMARCA5, SMARCC2, SMC1A, SMN2, SMTN, SND1, SORBS2, SPRR1B, SRC, SRSF2, SRSF5, SSR1, SYNGAP1, TAF15, TCOF1, TEX10, THOC6, TOGARAM1, TRIM24, UBB, UBC, VIM, WDR18, WDR62

Link: http://www.ncbi.nlm.nih.gov/gene/22839
